# CAL54

Organism: Homo sapiens
Source: Harmonizome dataset CCLE Cell Line Gene Mutation Profiles
Set type: cell line
Association: gene-cell line associations by mutation of gene in cell line
Measurement: gene mutation by hybrid capture sequencing

Genes (78):
- FH (fumarate hydratase)
- CEP43 (centrosomal protein 43)
- CDK8 (cyclin dependent kinase 8)
- AKAP9 (A-kinase anchoring protein 9)
- FBXW7 (F-box and WD repeat domain containing 7)
- BLM (BLM RecQ like helicase)
- DAPK1 (death associated protein kinase 1)
- EPS15 (epidermal growth factor receptor pathway substrate 15)
- NPR1 (natriuretic peptide receptor 1)
- MAPKAPK3 (MAPK activated protein kinase 3)
- HNF1A (HNF1 homeobox A)
- PREX2 (phosphatidylinositol-3,4,5-trisphosphate dependent Rac exchange factor 2)
- CDH3 (cadherin 3)
- RARG (retinoic acid receptor gamma)
- COQ8A (coenzyme Q8A)
- PRAME (PRAME nuclear receptor transcriptional regulator)
- ILK (integrin linked kinase)
- TRPS1 (transcriptional repressor GATA binding 1)
- PGGT1B (protein geranylgeranyltransferase type I subunit beta)
- NFKB1 (nuclear factor kappa B subunit 1)
- MAMDC4 (MAM domain containing 4)
- NCAM1 (neural cell adhesion molecule 1)
- TLK1 (tousled like kinase 1)
- ITIH6 (inter-alpha-trypsin inhibitor heavy chain family member 6)
- PIK3C3 (phosphatidylinositol 3-kinase catalytic subunit type 3)
- RPS6KA5 (ribosomal protein S6 kinase A5)
- CXCL12 (C-X-C motif chemokine ligand 12)
- FMN2 (formin 2)
- EPHA5 (EPH receptor A5)
- SMARCA4 (SWI/SNF related BAF chromatin remodeling complex subunit ATPase 4)
- KMT2C (lysine methyltransferase 2C)
- CDK10 (cyclin dependent kinase 10)
- ALPK2 (alpha kinase 2)
- CAMKK2 (calcium/calmodulin dependent protein kinase kinase 2)
- MAP3K1 (mitogen-activated protein kinase kinase kinase 1)
- EPHA7 (EPH receptor A7)
- ITGA7 (integrin subunit alpha 7)
- MSH3 (mutS homolog 3)
- TP53 (tumor protein p53)
- ASPH (aspartate beta-hydroxylase)
- ASH2L (ASH2 like, histone lysine methyltransferase complex subunit)
- EPHB6 (EPH receptor B6)
- SEPTIN5 (septin 5)
- CHD1 (chromodomain helicase DNA binding protein 1)
- TMEM123 (transmembrane protein 123)
- FN1 (fibronectin 1)
- CLTCL1 (clathrin heavy chain like 1)
- GRB7 (growth factor receptor bound protein 7)
- NCOA3 (nuclear receptor coactivator 3)
- FGFR3 (fibroblast growth factor receptor 3)
- GRIA3 (glutamate ionotropic receptor AMPA type subunit 3)
- MAP3K14 (mitogen-activated protein kinase kinase kinase 14)
- NEK3 (NIMA related kinase 3)
- BCL3 (BCL3 transcription coactivator)
- PXN (paxillin)
- AKAP12 (A-kinase anchoring protein 12)
- PIK3C2G (phosphatidylinositol-4-phosphate 3-kinase catalytic subunit type 2 gamma)
- PRKAR1A (protein kinase cAMP-dependent type I regulatory subunit alpha)
- TRIM28 (tripartite motif containing 28)
- GAS7 (growth arrest specific 7)
- EIF4E (eukaryotic translation initiation factor 4E)
- MAML3 (mastermind like transcriptional coactivator 3)
- GATA1 (GATA binding protein 1)
- KLK7 (kallikrein related peptidase 7)
- CNTN6 (contactin 6)
- PMS1 (PMS1 homolog 1, mismatch repair system component)
- GUCY2C (guanylate cyclase 2C)
- PCDH15 (protocadherin related 15)
- STK25 (serine/threonine kinase 25)
- ADAM28 (ADAM metallopeptidase domain 28)
- PRKDC (protein kinase, DNA-activated, catalytic subunit)
- RECQL4 (RecQ like helicase 4)
- STK31 (serine/threonine kinase 31)
- RAG1 (recombination activating 1)
- MCM4 (minichromosome maintenance complex component 4)
- FLI1 (Fli-1 proto-oncogene, ETS transcription factor)
- VEGFC (vascular endothelial growth factor C)
- NR1H2 (nuclear receptor subfamily 1 group H member 2)
